Disease: lymphangioleiomyomatosis
Species: Saccharomyces cerevisiae S288C
Database: Alliance of Genome Resources disease annotations
Description: A lung disease that is characterized by progressive cystic destruction of the lung and lymphatic abnormalities, frequently associated with renal angiomyolipomas.
Identifier: DOID:3319
Synonyms: LAM; lung lymphangioleiomyomatosis; lymphangioleiomyomatoses; lymphangiomyomatoses; lymphangiomyomatosis; pulmonary lymphangioleiomyomatosis
Parent terms: is a perivascular epithelioid cell tumor; is a lung disease; is a Lymphangiomyoma
Evidence codes: IEA electronic annotation

Associated genes (8):
- ACS1 (acetate--CoA ligase 1): marker via orthology, IEA based on ACSS2 (Hsa)
- TDH1 (glyceraldehyde-3-phosphate dehydrogenase (phosphorylating) TDH1): marker via orthology, IEA based on GAPDH (Hsa)
- TSC11 (TORC2 complex subunit TSC11): marker via orthology, IEA based on RICTOR (Hsa)
- MCM1 (transcription factor MCM1): implicated via orthology, IEA based on SRF (Hsa)
- TDH2 (glyceraldehyde-3-phosphate dehydrogenase (phosphorylating) TDH2): marker via orthology, IEA based on GAPDH (Hsa)
- TDH3 (glyceraldehyde-3-phosphate dehydrogenase (phosphorylating) TDH3): marker via orthology, IEA based on GAPDH (Hsa)
- ESBP6 (Esbp6p): marker via orthology, IEA based on SLC16A1 (Hsa)
- ACS2 (acetate--CoA ligase ACS2): marker via orthology, IEA based on ACSS2 (Hsa)
